Term: plantar fascial fibromatosis
Species: Homo sapiens
Database: DISEASES (Jensen lab), experiments channel; confidence from 1 to 5
Description: A connective tissue disease characterized by progressive fibrosis and thickening located in the palmar fascia and has symptom early painless nodules, has symptom decreased range of motion, has symptom weakened grip, and has symptom eventual contracture.
Identifier: DOID:8936
Synonyms: Dupuytren's contracture of foot; Familial Plantar Fibromatosis; Ledderhose's Disease; Ledderhose Disease; Plantar fibromas; plantar fibromatosis
Parent terms: is a fibroma; is a Contracture; is a Foot Diseases

Genes annotated directly: confidence 2, TIGA (94):
- ACAN (aggrecan)
- ADCK5 (aarF domain containing kinase 5)
- AEN (apoptosis enhancing nuclease)
- ANTXR1 (ANTXR cell adhesion molecule 1)
- ASZ1 (ankyrin repeat, SAM and basic leucine zipper domain containing 1)
- ATE1 (arginyltransferase 1)
- ATL1 (atlastin GTPase 1)
- ATXN10 (ataxin 10)
- AURKC (aurora kinase C)
- BOP1 (BOP1 ribosomal biogenesis factor)
- C8orf34 (chromosome 8 open reading frame 34)
- CARD11 (caspase recruitment domain family member 11)
- CATSPERQ (catsper channel auxiliary subunit theta)
- CDCA2 (cell division cycle associated 2)
- CDKL1 (cyclin dependent kinase like 1)
- CFDP1 (chromatin remodeling protein CFDP1)
- CFTR (CF transmembrane conductance regulator)
- CHST6 (carbohydrate sulfotransferase 6)
- CLN6 (CLN6 transmembrane ER protein)
- CORO2B (coronin 2B)
- DDR2 (discoidin domain receptor tyrosine kinase 2)
- DGAT1 (diacylglycerol O-acyltransferase 1)
- DUXA (double homeobox A)
- EBF2 (EBF transcription factor 2)
- EIF3E (eukaryotic translation initiation factor 3 subunit E)
- ELL (elongation factor for RNA polymerase II)
- EPDR1 (ependymin related 1)
- FBXL6 (F-box and leucine rich repeat protein 6)
- FEM1B (fem-1 homolog B)
- FGFR2 (fibroblast growth factor receptor 2)
- FKBP8 (FKBP prolyl isomerase 8)
- GCN1 (GCN1 activator of EIF2AK4)
- GDF15 (growth differentiation factor 15)
- GINM1 (glycosylated integral membrane protein 1)
- GKN1 (gastrokine 1)
- GKN2 (gastrokine 2)
- GPR141 (G protein-coupled receptor 141)
- HSD17B7 (hydroxysteroid 17-beta dehydrogenase 7)
- HSF1 (heat shock transcription factor 1)
- IKBKE (inhibitor of nuclear factor kappa B kinase subunit epsilon)
- ISG20 (interferon stimulated exonuclease gene 20)
- ISYNA1 (inositol-3-phosphate synthase 1)
- ITGA11 (integrin subunit alpha 11)
- KXD1 (KxDL motif containing 1)
- LRP10 (LDL receptor related protein 10)
- LRRC25 (leucine rich repeat containing 25)
- MAFB (MAF bZIP transcription factor B)
- MAP4K5 (mitogen-activated protein kinase kinase kinase kinase 5)
- MMP14 (matrix metallopeptidase 14)
- MROH1 (maestro heat like repeat family member 1)
- MRPL52 (mitochondrial ribosomal protein L52)
- NEDD4 (NEDD4 E3 ubiquitin protein ligase)
- NME8 (NME/NM23 family member 8)
- OXA1L (OXA1L mitochondrial inner membrane insertase)
- PGPEP1 (pyroglutamyl-peptidase I)
- PLA2G1B (phospholipase A2 group IB)
- PPARA (peroxisome proliferator activated receptor alpha)
- PPIL4 (peptidylprolyl isomerase like 4)
- PRMT5 (protein arginine methyltransferase 5)
- PRTG (protogenin)
- PXN (paxillin)
- RAB31 (RAB31, member RAS oncogene family)
- RASSF5 (Ras association domain family member 5)
- RBM23 (RNA binding motif protein 23)
- REM2 (RRAD and GEM like GTPase 2)
- RPLP0 (ribosomal protein lateral stalk subunit P0)
- RUMY1 (regulator of UNG2 and MKLN1 interacting yippee protein 1)
- SAV1 (salvador family WW domain containing protein 1)
- SCRT1 (scratch family transcriptional repressor 1)
- SCX (scleraxis bHLH transcription factor)
- SDK1 (sidekick cell adhesion molecule 1)
- SERP2 (stress associated endoplasmic reticulum protein family member 2)
- SFRP4 (secreted frizzled related protein 4)
- SIRT4 (sirtuin 4)
- SLC52A2 (solute carrier family 52 member 2)
- SLC7A7 (solute carrier family 7 member 7)
- SRGAP2 (SLIT-ROBO Rho GTPase activating protein 2)
- SSBP4 (single stranded DNA binding protein 4)
- ST7 (suppression of tumorigenicity 7)
- STARD3NL (STARD3 N-terminal like)
- SUMO4 (small ubiquitin like modifier 4)
- TAB2 (TGF-beta activated kinase 1 (MAP3K7) binding protein 2)
- TMEM170A (transmembrane protein 170A)
- TNC (tenascin C)
- UAP1 (UDP-N-acetylglucosamine pyrophosphorylase 1)
- UBA52 (ubiquitin A-52 residue ribosomal protein fusion product 1)
- USP29 (ubiquitin specific peptidase 29)
- WNT2 (Wnt family member 2)
- WNT7B (Wnt family member 7B)
- ZBTB40 (zinc finger and BTB domain containing 40)
- ZC3H12D (zinc finger CCCH-type containing 12D)
- ZIM3 (zinc finger imprinted 3)
- ZNF264 (zinc finger protein 264)
- ZNF805 (zinc finger protein 805)

Genes annotated directly: confidence 1, TIGA (72):
ABLIM2, AFAP1, ANGPTL7, ATP9A, C12orf75, CCNB2, CDK5R1, CFAP221, CHST5, CHSY1, DDR1, DHX8, DSTYK, DUSP3, EBF1, ELMO1, EMC2, ERG, ETV4, EXOSC10, FER, FLOT1, FOXP4, FRS3, GABARAPL2,
GTF2H4, HS3ST3A1, IER3, KDR, LARS2, LDHAL6B, LIMD1, LPIN1, LPP, LRRK1, MDC1, MDFI, MEOX1, MICAL2, MTOR, MYO1D, MYO1E, NFATC2, NOB1, NQO1, NUAK2, PARVA, PCSK6, PDGFA, PGC,
PJA2, PRICKLE4, PRKAR1B, PTK2, PTPN4, RBBP5, RSPO2, SELENOS, SNRPA1, SOST, SRM, TFEB, TMCC2, TMEM177, TMEM231, TMEM74, TNFSF8, TOMM6, TUBB, USP49, VARS2, WWP2
